Disease: drug dependence
Species: Homo sapiens
Database: Rat Genome Database disease ontology annotations
Description: A substance dependence that involves the continued use of drugs despite problems related to use of the substance.
Identifier: DOID:9974
Synonyms: drug addiction
Parent terms: is a substance dependence
Child terms with annotated genes: opiate dependence (110); Drug Overdose (7); cocaine dependence (68); hallucinogen dependence (7)
Evidence codes: IAGP association of genotype and phenotype; ISO sequence orthology

Genes annotated directly (11):
- ABCB1 (ATP binding cassette subfamily B member 1): treatment, IAGP PMID:24455721
- ACHE (acetylcholinesterase (Yt blood group)): susceptibility, IAGP PMID:31129131
- ADCY3 (adenylate cyclase 3): IAGP from ClinVar PMID:25741868
- ANKK1 (ankyrin repeat and kinase domain containing 1): IAGP PMID:18828801
- COMT (catechol-O-methyltransferase): susceptibility, IAGP PMID:31150143
- CREB1 (cAMP responsive element binding protein 1): treatment, ISO PMID:29476799
- CYP2B6 (cytochrome P450 family 2 subfamily B member 6): treatment, IAGP PMID:24455721
- FAAH (fatty acid amide hydrolase): IAGP from ClinVar PMID:25741868
- NCAM1 (neural cell adhesion molecule 1): IAGP PMID:18828801
- OPRM1 (opioid receptor mu 1): IAGP PMID:33402148
- TTC12 (tetratricopeptide repeat domain 12): IAGP PMID:18828801

Further genes annotated to more specific terms (140):
TRPV1, NSF, TENM3, ADIPOQ, GRM5, GAD1, DBI, RABEP2, EGR1, TACR3, ARC, SMAD3, TPH1, DLG4, CCSER1, GRIA1, POMC, GDNF, NPY5R, KCNJ6, HOMER1, CRHBP, OPRD1, CHRM5, CAMK4,
AGO2, TNF, NAV3, NTSR1, NPS, GRM2, SLC1A2, KLHL5, DRD2, PRL, DRD4, DAGLA, GRM1, ALDH2, HOMER2, ARRB2, TH, TPH2, CNR2, NRG1, HTR2A, AP2M1, GABRB3, FOSB, HTR1B,
ADRA1A, GALR1, PER2, C3, OPRL1, NPY2R, GAD2, CYP2D6, FAS, BDNF, ATP2B1, BCL2, CRH, GRK2, FKBP5, MAPK1, AGT, RACK1, BCHE, FOS, OPRK1, RETN, GABRA2, CHRNB3, SLC6A3,
DRD3, GRIN2A, BMPER, NR3C2, CRP, MC4R, HTR2C, CES1, MGLL, BAX, IL6, DRD1, PNOC, ABAT, LRRC7, NGF, SRCIN1, SIRT2, CRHR1, GRIN1, CTNNB1, GABRG2, TTC9, GAL, NPY1R,
SIRT1, AKT1, NTRK2, MMP9, MANEA, CNR1, ADRA2A, CHRNA3, GRK6, VEGFA, GSTP1, PRMT6, PDYN, NPSR1, CHRM2, GRIA3, GRIN2B, C9, FADD, NAPEPLD, RGS11, SMARCA4, NR3C1, COL21A1, CYP2C19,
LEP, HCRT, GRIA2, RGS6, CARTPT, PPBP, NOS1, ACVR2A, RGS7, HTR3A, AVP, PENK, MAPK3, GABRD, GABBR1
